Organism: Homo sapiens
Source: DisGeNET, all sources
Class: Disease or Syndrome

Score below 0.1, mostly text-mined (18):
- TSPO (translocator protein)
- CHRM3 (cholinergic receptor muscarinic 3)
- CST1 (cystatin SN)
- GSN (gelsolin)
- HSPA4 (heat shock protein family A (Hsp70) member 4)
- DNAJB1 (DnaJ heat shock protein family (Hsp40) member B1)
- IL6 (interleukin 6)
- IL15 (interleukin 15)
- IL18 (interleukin 18)
- ITPA (inosine triphosphatase)
- MT-CO1 (mitochondrially encoded cytochrome c oxidase I)
- PLP1 (proteolipid protein 1)
- DSTN (destrin, actin depolymerizing factor)
- IL22 (interleukin 22)
- MRAP (melanocortin 2 receptor accessory protein)
- IL21 (interleukin 21)
- NTPCR (nucleoside-triphosphatase, cancer-related)
- ARX (aristaless related homeobox)

Disease: brain cyst
UMLS: C0221760
